# Retinal ganglion cell, Undefined

Organism: Homo sapiens
Source: CellMarker 2.0
Tissue: Undefined
Condition: normal

Marker genes (5):
- Hu-1: company (PMID )
- POU4F2 (POU class 4 homeobox 2): company (PMID )
- PRKCA (protein kinase C alpha): reported as PKC-alpha; company (PMID )
- NGF (nerve growth factor): company (PMID )
- NHLH2 (nescient helix-loop-helix 2): reported as NSCL2; company (PMID )

Cell Ontology: CL:0000740
